RNA-directed DNA polymerase activity
Homo sapiens, Harmonizome dataset GO Molecular Function Annotations 2025

Catalysis of the reaction: deoxynucleoside triphosphate + DNA(n) = diphosphate + DNA(n+1). Catalyzes RNA-template-directed extension of the 3'- end of a DNA strand by one deoxynucleotide at a time. (Gene Ontology, GO_0003964)

Link: http://amigo.geneontology.org/amigo/term/GO:0003964
Set type: molecular function
Association: gene-molecular function associations from curated gene annotations
Measurement: association by literature curation

Genes (7):
- TERT (telomerase reverse transcriptase)
- TERF1 (telomeric repeat binding factor 1)
- TERF2 (telomeric repeat binding factor 2)
- TEP1 (telomerase associated protein 1)
- DKC1 (dyskerin pseudouridine synthase 1)
- PTGES3 (prostaglandin E synthase 3)
- POLK (DNA polymerase kappa)
